Disease: cardia cancer
Species: Mus musculus
Database: Alliance of Genome Resources disease annotations
Description: A cancer located in the gastric cardia.
Identifier: DOID:10548
Synonyms: Ca cardia - stomach; malignant neoplasm of cardia of stomach
Parent terms: is a stomach cancer
Child terms with annotated genes: gastric cardia carcinoma (2)
Evidence codes: IEA electronic annotation

Associated genes (1):
- Mthfr (methylenetetrahydrofolate reductase): implicated via orthology, IEA based on MTHFR (Hsa)

Further genes annotated to more specific terms (2):
Xrcc1 Alb
